# DOPA-responsive dystonia

Organism: Rattus norvegicus
Source: Rat Genome Database disease ontology annotations
Evidence codes: ISO sequence orthology

A dystonia characterized by generalized dystonia, diurnal fluctuation of symptoms, and a dramatic therapeutic response to L-dopa that has material basis in heterozygous mutation in the GCH1 gene on chromosome 14q13.

Genes annotated directly (1):
- Gch1 (GTP cyclohydrolase 1): ISO from OMIM; ISO from ClinVar PMID:10076897; ISO from CTD PMID:10825351; 1 more

Identifier: DOID:0090043
Synonyms: autosomal dominant Segawa syndrome; DOPA-responsive dystonia, autosomal dominant; DOPA-responsive dystonia with or without hyperphenylalaninemia; DRD; dystonia 5; dystonia 5, Dopa-responsive type
Parent terms: is a autosomal dominant disease; is a autosomal recessive disease; is a dystonia
